Organism: Mus musculus
Source: DIANA-TarBase v9 (part 2 of 3)

Targets supported by HITS-CLIP, continued:
Tmem38a, Pals1, Scfd2, Vps35l, Sfxn3, Gon4l, Gpr137b, Megf9, Cd93, Arhgap1, Rslcan18, Hmgcs1, Rab10, Wnt9a, Efnb1, Decr1, Rapgef4, Itgav, Pias1, Pim1, Cntnap4, Ids, Ipmk, Ttf2, Csnk2b,
Hnrnpl, Suco, Pip4k2a, Zmym4, Rufy2, Tbc1d7, Ankrd17, Per3, Tm9sf4, Syngap1, Amdhd2, Zmym6, Trappc4, Ephx2, Tasor2, Rbfox2, Tnfrsf10b, Ints12, Pramel12, Gigyf1, Acox1, Ube2h, Emg1, Uimc1, Zfp36l1,
Cblb, Dipk2a, Pfkfb2, Creld2, Wdr26, Gm20422, Rffl, Sparc, Tsc2, Mta3, Il17rd, Acvr1b, Zfp143, Klhl6, Alkbh8, Ndrg4, Adap2, Pmaip1, Ppif, Inpp4b, Arpc2, Gatd1, Sh2d2a, Zbtb32, Sub1,
Syne2, Hsd3b7, Zbtb4, Dcp2, Trim24, Obscn, Ptpa, Plekha6, Selenon, Ttc7, Prmt9, Rnf185, Cebpb, Usp15, Tmx4, Fgf1, Mad1l1, C5ar1, Acp2, Tbc1d15, Bcap29, Apoa5, Nhsl3, Tbc1d20, AU022252,
Cystm1, Xpnpep3, Eif4a1, Nfxl1, Selenop, Spast, Sbk1, Ythdf3, Armc8, Trim23, Arb2a, Mapkap1, Ino80c, Mcm5, Mob1b, Smarca2, Dlat, Eps15l1, Cadm2, Tuba4a, Upp1, Usp28, Pmepa1, Fnta, Ccnh,
Phactr1, Maml1, Fxr2, Calcoco1, Cyp2c37, Zfyve26, Gab3, Ppp6c, B3galt2, Fcgrt, Dhx57, Wwc1, Tmem167, Eif1ax, Cyp20a1, Wdr20, Bnip3, Syne1, Ccdc141, Phf21a, Papln, Rps19bp1, Yipf4, Pitpnb, Sod2,
Grik2, Ces1g, Rcc1, Ift52, Stip1, Elovl5, Hoga1, Pnn, Cdhr5, Rptor, Pigh, Dcaf8, Otud5, Tnfaip8l2, Peak1, Mtmr6, Qng1, Pde4d, Ap1g1, Tlnrd1, Pole2, Pik3r5, Sars1, Tmem65, Ube2l3,
Prlr, Supt6, H3c1, Ptprj, Slc9a6, Slc35f5, Atl2, Rims3, Ascc3, Oit3, Mgat1, Creb3l3, Mtarc2, Gng5c, Poc1a, Uggt2, Ifi47, Gaa, Lmna, Camta2, Kif4, Tm2d2, Nedd9, Nedd4, Eif3e,
Krcc1, Ifi27, mt-Nd2, Xpo6, Eln, Kdm4c, Gtf3c2, Tcof1, Rfxap, Slc7a1, Setd1b, Senp2, Cradd, AU021092, Zfp955b, Ttc13, Gria1, Kctd9, Ciz1, Scn4a, Fry, Pex6, Smim15, Gpr157, Abcb7,
Rab4b, Chkb, Mrgbp, Zfp51, Vps53, Kifap3, Fam110b, Ncaph, Fgd4, 1810055G02Rik, Nlrp10, Hpx, Cdh8, Lzts2, Gale, Zfp414, Lysmd3, Glt8d1, Tbc1d5, Mknk2, Ska2, Lats1, Ptpn12, Hmg20a, Stat5b,
Vps11, Vkorc1l1, Mphosph9, Rtl6, Sesn1, Cog4, Arhgap31, Mafg, Dzip3, Ybx3, Lrp8, Hnrnpk, Cxcr4, Iqgap2, Cers2, Tbrg4, Ptpn7, Ddx39b, Adcy7, Ap2a2, Oip5, Tmem60, Kif20b, Iqgap1, Hectd2,
Frmd4a, Acy3, Pik3c2b, Stox2, Xylt2, Stag2, Pfn1, Nt5c2, Lif, Bbox1, Kmt2d, Fmod, Poldip3, Klkb1, Csf1r, Taf10, Fbxo8, Szt2, Lamp2, Zc3h15, Clint1, Cklf, Per2, Adnp, Rusc2,
Smarcal1, Sh3gl1, F8, Slc22a23, Ckap4, Xrcc5, Cops4, Bap1, Atp6ap1, mt-Nd4l, Slc25a39, Hmga1b, Phf3, Sos1, Nsfl1c, Ncbp3, Xpr1, Ecpas, Marveld2, Pdgfd, Cytip, Hao1, Gm49387, Slc8a1, Atg14,
Klf4, Pdpk1, Bcl2, Clec4a1, Naprt, Aurkb, Dusp11, Virma, Sec14l1, Fryl, Fnbp1l, Hycc1, Rpusd3, Zkscan2, Faf1, Gtf2b, Abca2, Acap3, Opn4, Lck, Rprd1b, Tcerg1, Fam124a, Cst7, Zc3h10,
Brwd1, Rnmt, Hal, Cd47, Agpat4, Syt3, Myom1, Arap2, Gatm, Pafah1b1, Sbf2, Gna13, Pabir2, Klhl28, Clec14a, Tbxas1, Klhl41, Gm49369, Ndfip1, Nid2, Cdc27, Tgfbr2, Gapvd1, Slco2b1, Gnaq,
Pde2a, Arf6, Tmcc1, Mtr, Lrrc57, Tpmt, Ube2d3, Fam20a, Spag7, Prps1, Sft2d2, Tob1, Gbe1, Orai3, Apln, Tmem8b, Pglyrp1, Coq6, Serpinf1, Ywhah, Rabepk, Mlec, Zcrb1, Zbtb20, Adgrf5,
Slc4a7, Ormdl1, Slc2a2, Cnbp, Dag1, Stim1, Nufip2, Por, Atp6ap2, Mt2, Gpc1, Jag2, Slc17a6, Rwdd4a, Ticrr, Mrps24, Adam1a, Esco2, Dhfr, Mylk, Anxa5, Pde4b, Slamf6, Impa2, Rasl11b,
Mrtfa, Caprin2, Tuba1c, Slc66a2, Ttn, Fktn, Rasal3, Zfp560, Pprc1, Fchsd2, Etv5, Usp19, Psmd3, Ngdn, Ppp4r3b, Nckap1l, Ndst2, Echdc3, Yipf1, Ccdc50, Baz2b, Hmbox1, Hykk, Ptger4, Acap2,
Prkch, Dnajc16, Ufsp2, Tsnax, Otc, Fgf13, Scamp1, Rfc2, Slc25a51, Ubac1, Arih2, Top2b, Ptbp3, Srpra, Sf1, Acat1, Bmyc, Mideas, Prpf6, Ganab, Vamp1, 5031439G07Rik, Atp5f1c, Vdac2, Rnpc3,
Fcho2, Rad50, Agmo, Zfc3h1, Mon1b, Fus, Hnrnpul1, Serpinb1a, Skida1, Necap2, Psmd12, Nme6, Cox4i1, Nf2, Prdx6, Lrfn4, Eif4ebp2, Maip1, Calm3, Exoc6, Card6, Ctps1, Znfx1, Asxl1, Nup155,
Saraf, Icosl, Pcdh9, Ppp1r16b, Pgap1, Leng8, Dpys, Bcl7b, Trp53bp1, Ralgapb, Coa4, Pms1, Zyg11b, Ogfr, Notch3, Hsbp1, Gfm2, Eea1, Tecr, Ptgds, Pdrg1, Sec24a, Klhl31, Cp, Atp1a1,
Golph3l, Soat1, Cnpy2, Ube2r2, Med20, Nup153, Prxl2c, Kcnip2, Manea, Zfp281, Obsl1, Apc, Hsdl2, Dera, Fmn1, Zbtb37, Crebrf, Mfn2, Exoc4, Capn2, Ostm1, Ptk2b, Mars2, Arih1, Crat,
Ppp6r2, Ocln, Kif3a, Upf2, Pds5b, Sema4c, Zfp516, Chd8, Galnt11, Lpin2, Zfp609, Abl2, Phrf1, Rint1, Pisd, Pigt, Vwce, Eif3b, Eml4, Arl6ip1, Mst1, Emc4, Keg1, Rab3a, C6,
Mapk10, Gpkow, Tbcel, Zfp641, Ripor2, Mcmbp, Sparcl1, S2bpcox16, Jam2, Slc10a6, Plcg1, Pcdhga7, Lztr1, Tmed7, Rhbdd1, Clasp2, Slc25a42, Cd68, Kif14, Phldb2, Phc2, Utp18, Glrb, Stk11ip, Slc4a10,
Asb7, Obi1, Ep300, Rnf139, Qser1, Cert1, Rexo4, Spata2, Rcor1, Hs3st3b1, Zfp729b, Gtpbp8, Tm9sf3, Npr3, Agxt2, Psip1, Tapbpl, Rdx, Pik3c3, Serpina1b, Txndc5, Slc29a1, Smc4, Arhgap4, Serpina3k,
Lmo7, Kdm1a, Tfdp1, Sod1, Kdm5d, Cdk5rap1, Tmem86a, Mcph1, Gata3, Rab23, 4930579G24Rik, Apobr, Amot, Helz, Mfhas1, Nop14, Ndufa9, Appl2, Nfat5, Lmln, Cdh1, Rnf14, Trpc4ap, Mtmr14, Atp2b3,
Pola1, Cplane1, Tube1, Mterf3, Plekha2, Mfsd11, P2ry10, Phf23, B4galt1, Stard3nl, Kng1, Atad5, Il1a, Zfp318, Palld, Upb1, Usp8, Cep57, Ttc9c, Tnni3k, Rnf4, Pcdh7, Rrp36, Dctpp1, Ppp6r1,
Get4, Ahdc1, Ints6l, Lmnb2, Epha4, Uggt1, Hspb8, Efr3b, Rfx3, Ltb, Luc7l3, Phip, Tm6sf2, Mtmr10, Setd3, Ints8, Dhx34, Mtg1, Chchd2, Zbed6, Jmjd8, Hipk3, Hapstr1, Ranbp2, Rbm48,
Nr2f2, Rai1, Kif26b, Pum1, C3, Arpp21, Birc3, Arpin, Ndufs1, Fubp1, Mob3a, Hip1r, Slc25a25, Nipbl, Ehmt1, Casp1, Prpf8, Met, Neurod1, Gnas, Rnft1, Ino80d, Dse, Lrtm1, Zfp41,
Cct8, Pcdhga8, Epb41l4b, Errfi1, Nsmce1, Slc16a12, Crtc2, Maob, Trp53inp1, Dynll2, Tcf12, Il18rap, Cd3e, Lcor, Spen, Chtf18, Fermt2, Psme3ip1, C1s1, Rreb1, Alg10, Pard3, Dhrs7l, Mllt11, Ythdf1,
Abca3, Trim72, Rbmxl1, Sdhaf2, Frs2, Fads2, Atp8b2, Map3k9, Lrrc14b, Slc16a1, Tmem33, Reps2, Eif3c, Clk4, Vcf1, Fat1, Gabra6, Hcn1, Pfkm, Inpp5a, Traf3ip3, Eef1e1, Zer1, Med26, Parp11,
Gmppb, Zim1, Nipsnap3b, Actr1a, Cul3, Tcirg1, Gorasp2, Crtc3, Zdhhc2, Lrig2, Csrnp1, Synj2bp, Serpina6, Zfp84, Ptcd1, Il6ra, Dnmt1, Stau1, Rnf31, Tnfaip3, Cd74, Blzf1, Tbp, Gbp7, Abhd14b,
Cnot7, Lrp1, Abhd11, Copb2, Map6, Ier3, Zbp1, Orc2, Tnip1, Snx13, Incenp, Tango2, R3hdm1, Gadd45a, Edn1, Pno1, Rabac1, Taok3, Lrrtm4, Cacfd1, Mob3b, Palmd, Atxn3, Psmd2, Pxk,
Limd2, Igfbp4, Rab40c, Morf4l2, Lsg1, Retreg1, Asap1, Myrf, Dennd6a, Dcun1d1, Macf1, Dennd4b, Pzp2, Patl1, Borcs5, Pag1, Ndufv1, Cndp2, Matr3, Armcx5, Cep55, Gabrg2, Spsb3, Zfp267, Syngr1,
Prelid2, Septin11, Gata4, Atp5mj, Plp1, Atg4c, Alg1, Wars1, Gpam, Iqgap3, Ptpn4, Clic1, Gimap4, Myh14, Tmem223, Zbtb39, Ptbp2, Got2, Mical1, Dnajc28, Eif6, Frmd5, Lap3, Cops5, Prkg1,
Ubxn1, Mccc2, Gm20517, Flii, Suox, Naa12, Leprotl1, Top1, Ndufaf1, Prps1l3, Cd180, Zmynd8, Rbsn, Ark2c, Mr1, Smpd2, Fezf2, Fads1, Psmd5, Sptbn1, Ranbp1, Sh2d3c, Zfpl1, Slc8b1, Taok2,
Zbtb41, Slc25a45, Tor4a, Nos3, Galk1, Gak, Cd80, Jak1, Nxpe2, Dgke, Cyp51, Mov10, Kcnk6, Cnih1, Noa1, Aldh6a1, Ap3b1, Prkd3, Acadl, Mapk1ip1l, Evl, Naaa, Wbp1l, Mrpl20, Pi4kb,
Zcchc8, Mto1, Rtf1, Ccnd1, Col6a3, F5, Dpp4, Trim55, Dek, Med16, Sdhc, Pitrm1, Mief1, C3ar1, Ptpn9, Fignl2, Setd7, Dennd5b, Impact, Ctnnd2, Zfp831, Sirt3, Zfp740, Ctdspl2, Plin4,
Kntc1, Nkiras1, Plcb3, Galnt1, Mtmr4, Ppip5k2, Fanca, Ace, Tor1aip1, Slc38a6, Ggt7, Utp25, Dlgap5, Ttc38, Ndufs4, Gtf3c3, Ube2o, Far2, Dusp10, Zc3hc1, Jph1, C2cd5, Bdh1, Akap7, Cacna1c,
Prkcq, Tle5, Garre1, Lage3, Tpp2, Zfp407, Il33, Pef1, Swt1, Slc9a9, Atn1, Rasl10b, Arsb, Ints11, Cxcl16, Adamtsl4, Zbtb11, Snx18, Lrpprc, Glod4, Rnf113a1, Cdkn1a, Pdk2, Smarcc2, Gpr18,
Numa1, Phactr3, Scnm1, Phf10, Mtch2, Kif2a, Map7, Fundc2, Iyd, Csnk1d, Eif4e3, Slc17a3, Tlr7, D16Ertd472e, Mycbp2, Cep250, Syt2, Ubald1, Fgfbp1, Mup4, Sept2, 4833439L19Rik, Art4, Klc1, Pik3cd,
Irf1, Kif21b, Dsn1, Pbx3, Uba3, Dusp2, Klhl42, Gnl3, Penk, Arl5a, Rgcc, Itsn1, Rpp21, Naa20, Zfp397, Zc3h18, Dpy19l4, Gpr183, Cd200r1, Osbpl3, Arl6ip6, Nudcd1, Agrn, Ltbp4, Khdrbs1,
Bkgd, Commd1b, Tmpo, Zbtb10, Eif2ak3, Dbp, Usp48, Usp13, Chm, Aebp2, Ptdss1, Ccdc88a, Vdac1, Spn, Fbp1, Chuk, Ice1, Vps39, Afdn, Jpt2, Zbtb18, Selenos, Dhdds, Eaf1, Efna1,
Cntf, Nid1, Tardbp, Topors, Oxsr1, Ulk1, Ripk1, Lims1, Phtf1, Gata6, Pcbp1, Tagln3, Col1a2, Apol7a, Ndel1, Kif1b, Epc1, Arhgap5, Xiap, Klc4, Gm21992, Kpnb1, Kcnq1, Fhip1a, Tab2,
Cadm1, Rbm24, Btd, Art3, Cthrc1, Cd27, Pank3, Dpp7, Ahnak, Rtn1, Derl1, Smg5, Cenpp, Atp5f1d, Adgra3, Pank1, E2f2, Zranb2, Il12rb2, Papolg, AI597479, Erg, Adprhl1, Dnajc11, Bahcc1,
Hprt1, Phka1, Pskh1, Adam10, Ppp3cb, Trip13, St3gal6, Rbm12b1, Mup11, Mkln1, Gatad2a, Siae, Fance, Fastkd3, Ces1e, Herc2, Hadh, Trib3, Timm8b, Nrros, Slc25a18, Ano6, Art1, Ttc3, Clcn7,
Gucy1a1, Rprd1a, Cwf19l2, Fli1, Zfp263, Pou2f2, Zfp260, Npc2, Tfrc, Psd4, Ubr4, Cpsf3, Dysf, Espl1, Ralgapa1, Cux1, Mdm4, Yif1b, Spred2, Ecm1, Pgap2, Cs, Atp2a3, Ap1s2, Pard6b,
Usp9x, Tmem131, Bard1, Mbnl2, Lhfpl2, Ddx31, Rnf220, Bhlhe40, mt-Nd5, Helz2, Raet1e, Glmn, Usp36, Rab21, Csk, Tmem184a, Galns, Aff3, Clip3, Adipor2, Akr1e1, Hsd3b2, Runx3, Zfp597, Msmo1,
Abraxas2, Dedd, Timm10b, Cep350, Gm20696, Snai2, Eps15, Ipo4, Sin3a, Atp9b, Helb, Arg1, Arhgef11, Serpina10, Stxbp3, Itga4, Msl1, Zfp446, Serpinc1, Cand2, Osbp, Uhrf1, Mthfsd, Foxp1, Sarnp,
Golim4, Abhd17b, Atox1, Casp8, Gnmt, Nhlrc3, Tmem170, Srcap, Golgb1, Copa, Tmem59, Grk6, Eif2ak1, Crybg3, Ubxn8, Ppargc1a, Rpp38, Cyb5r4, Cenpv, Ttc4, Psmc4, Fxyd5, Aldh16a1, Mterf1a, Nsun3,
Fastkd2, Nlgn1, Rmnd5a, Haus6, Zfp524, Dsg2, Ankrd13c, Myom2, Polr3d, Cdk5r2, Shank3, Gpalpp1, Arrdc4, Gnal, Ppp1r15b, Cope, Vps13d, Tmed5, Epb41l3, Slc1a2, Ccdc126, Ints1, Tmem150a, Skic2, Rnf167,
Pcdhgb6, Polr2b, Tyw5, Ano8, Atxn1, Ccdc25, Zeb2, Bbip1, Gyg1, Oaf, Slc25a47, Cfap20, Taf6, Emc2, Pcna, Dctn4, Mrps5, Nucks1, Gng12, Cyp4b1, Clec1b, Sbno2, Cfhr1, Atosb, Apoh,
Fntb, Tapbp, Col4a2, Vps35, Csde1, Cd83, Fbxl16, Cyp2r1, Irf7, Ecsit, Naca, Inpp5b, Gabpb2, Dnajc27, Canx, Plxnc1, Jmjd7, Msrb3, Rcbtb2, Arid1a, Emsy, Gsn, Isoc2a, Gnpda1, Clcn5,
Pja1, H13, Nek9, Dok4, Fam111a, Wdr45b, Mcm3, Prelid1, Appl1, D630039A03Rik, Fam222b, Atrn, Sema4b, Phf12, Oxa1l, Sf3a1, Dstyk, Bambi, Vapa, Rcsd1, Sema6a, Bcl9, Fsd2, Ctbs, Tollip,
Cul7, Stub1, Abcb9, Usp33, P4hb, Bgn, Trim27, Card10, Hsp90b1, Pcdhgb2, Mgat4b, Lcmt1, Fbxw17, Tbc1d24, Zfp58, Igsf11, Csad, Nod1, Mmrn2, Abca1, Inpp5f, Kif16b, Hapln1, Chrm3, Fam234a,
Map7d1, Adrb2, Hspa13, Trim32, Cstf1, Fbrsl1, Rbm5, Acnat2, Tmem131l, Spsb1, Dgkq, Mboat7, Ppp2r5a, Rhoa, Dusp22, Kat14, Smg8, Ficd, Dnaja4, M6pr, Vps26a, Sp100, Zfp189, Tmem185b, Sgpp1,
Dcaf1, H6pd, Cd63, Kdm6b, Gla, Mga, Vegfb, Fam168a, Bud23, Focad, Plekhm1, Nmt1, Pcmtd1, Usp4, Gabbr1, Mfsd2a, Efcab14, Nelfa, Rnf103, Cat, Gtf3a, Esyt1, Sri, Tcn2, Rpl39,
Tbc1d14, Get1, Zdhhc15, Pkm, Fbxo3, Klhl15, Trp53inp2, Kifbp, Psma1, Ap4e1, Akap11, Jcad, Prmt1, Churc1, Gorab, Slc6a8, Ankrd40, Mug1, Cd84, Med13l, Tmem184b, Selenot, Serpina3g, Arfgef3, Lrrc4c,
Rhog, Pcbp2, Bud13, Nol4l, Atr, Hsd11b1, Sec63, Slc6a13, Tpp1, Slitrk5, Srsf2, Polq, Clstn1, Rnf146, Slc61a1, Tspyl1, Padi2, Egr2, Smad9, Wdr1, Slc10a3, Slc43a3, Ncaph2, Gns, Irs1,
Sipa1l2, Raf1, Pde7a, Alms1, Rpf1, Alas2, Brd10, Tank, Coq8b, Sf3b2, Epas1, Scap, F10, Syngr2, Dyrk1b, Vps50, Lrrc14, Asxl2, Rer1, Erlec1, Slc7a7, Pcp4l1, Gm20547, Nab1, Klhdc10,
Tlr13, Ip6k2, Ldha, Mybbp1a, Ice2, Slc22a15, Lpar6, Ninj1, Saa2, Hmgcl, Hsf2, Eef1a1, Mxd1, Gnb2, Slc46a3, Tbx3, Cand1, Gpr132, Brip1, Pacsin3, Zcchc9, Cox20, Katnbl1, Ptchd1, Dsp,
Mal2, Fbxo40, Arhgap35, Chrm2, Ighmbp2, Nr4a3, Sp4, Ralgapa2, Bloc1s1, Dnajc1, Hpd, Fastk, Tbc1d1, Epb41, Prpf4b, Dennd4a, Tnfaip2, Zkscan7, Septin6, Eprs1, Mat2b, Ncapd2, Tceanc2, Ccl1, Afap1,
C1qb, Urgcp, Tmem209, Acacb, Mavs, Gm50253, Tada2a, Sync, Slc25a3, Hspa5, Mapk8ip2, Fam168b, Larp4, Gstm1, Ugt1a7c, Gins1, Zfp292, Inppl1, Peli1, Retsat, Dio2, Adar, Riok2, Plag1, Cox7a2l,
Bltp3b, Gm28635, Map3k3, Arpc3, Trappc11, Mgat2, Celf1, Apoc1, Mzt1, Hook1, Ssrp1, Vav3, Trim25, Foxm1, Commd7, Dyrk1a, Cep85, Eri1, Trpm7, Zfyve16, Htt, Rnpepl1, Trim63, Marcksl1, Slc30a4,
Rnf215, Smurf2, Zswim8, Cpne3, Brd8, Smcr8, Psme4, Golga1, Ift25, Slc39a10, P2ry1, Anp32e, Ebag9, Atm, Tex10, Atxn7l2, Etfdh, Kcnd3, Zfp335, Meak7, Hmgcr, Plce1, Prickle1, Satb1, Thap1,
Actr2, Trappc13, Ppat, Sav1, Smap1, E2f4, BC034090, Hps6, Ndufb10, Csnk1a1, Jmjd6, Bfar, Casz1, Seh1l, Eva1a, Ncoa3, Ubac2, Naa50, Melk, Rb1cc1, Ndrg1, Hipk2, Itih2, Cavin2, Gfap,
Alg2, Hsd17b10, Invs, Ssna1, Zzz3, Sec31a, Cyp2f2, Zcchc14, Lmbrd1, G3bp2, Ect2, Farp1, Ttc17, Chst15, Donson, Gckr, Ccnt1, Rassf5, Mpzl2, Nlrc3, Gtf2a1, Fgd2, Os9, Ivd, Dpysl4,
Atp6v1d, Naa60, Dgkz, AC115631.1, Yipf3, Tubd1, Ubxn2a, Rubcn, Cited2, Cdca4, Chac2, Vps13b, Flna, Pcyt2, Cops3, Srp68, Rrm1, Mfap3l, Abca6, Tti1, Ccndbp1, Rac1, Vwa8, Ncan, Emc1,
Ide, Ptp4a2, Sugp1, Rbpj, Kpna3, Eml5, Lasp1, Carmil2, Mycbp, Osbpl5, Vta1, Hyal2, Thrsp, Foxo3, Rnf180, Blmh, Cdk11b, Ivns1abp, Upf1, Dtx3l, Pex3, 3425401B19Rik, Pcm1, Ppie, Mbd5,
H2-DMa, Map2k6, Atg10, Plekhf2, C2cd2, Jmjd1c, Rab30, Zfp748, Wdr47, Pals2, Unc5cl, Sez6l, Cab39, Fundc1, Ccny, Brms1l, Phf13, Niban1, Srek1ip1, Rapgef6, Ntrk2, Fzd3, Crem, Oplah, Tmem39b,
Spg21, Kif1c, Sez6, Aup1, Txndc12, Slc27a2, Tsr1, Plcg2, Tln2, Tspyl2, Ttc39a, Clec16a, Dennd10, Zfp319, Neb, Magt1, Parp16, Plekha3, Cnot6l, Cit, Usp21, Ajuba, Eid1, Best3, Esco1,
Acp6, Arhgap22, Efna5, Ackr4, Surf1, Sptb, Usb1, Rcan3, Kat2b, Aldh1a1, Rap2c, Sgcg, Reep3, Chd4, S1pr2, Mmp24os1, Psmc3, Smad5, Mat2a, Erc1, Tcp11l1, Slc16a7, Fam91a1, Sec62, Iqsec1,
Kdm2a, Gm21981, Apof, Erbb3, Muc2, Macir, Aldh5a1, Mgll, Aqr, Btbd19, Mbp, Mef2d, Nell2, Rgs2, Mex3c, Taf13, Edc3, Ugt2b35, Samm50, Pxdn, Pold3, Chmp1b2, Scn5a, Gpld1, Brinp1,
Ypel5, Slc39a12, Utrn, Abcc1, Rapgef2, Mcoln1, Ncbp1, Cyth2, Pck1, Tasor, Arl5b, Srebf2, Lipt2, Exog, Mogs, Deptor, Tmem170b, Icmt, Trabd2b, H2az2, Stab2, Add3, Zfp933, Iws1, Atxn7l3,
Cdk6, Prrc2c, Brcc3, Tmc8, Gtf2a2, Serinc3, Lpgat1, Ubr3, Mrc1, Mms19, Tent5c, Ankhd1, Trnp1, Idh3g, Fam241a, Slc25a20, Mgat4a, Dnajb14, Ppp1r12a, Eif4h, Pnpla7, Acads, Ppp2r2c, Mtfp1, Msrb1,
Scd2, Srgap3, Vps25, Eif4g3, Fbxl5, Actg2, Eno3, Cinp, Tmem39a, Mrps2, Kremen2, Fbrs, Ccdc127, Crmp1, Hamp, Lemd3, Far1, Clptm1, Per1, Polb, Popdc1, Wdfy1, Zfp750, Snx16, Als2cl,
Fmnl1, Scp2, Tent5a, Rragd, Ankrd52, Lama1, Cep104, Insr, Brd4, Stard10, Csnk1g1, Klhl12, Zscan26, Ldaf1, Usp45, Ptpn22, Igfbp5, Stard7, Arl4d, Srsf7, Lta4h, Mysm1, Bach1, Slc39a14, Nr1h2,
Rhbdd2, Gse1, Slc38a1, Tmem37, Gask1a, Jak2, Plekha5, Ythdf2, Neurl1b, Ces1f, Mtap, Abcc2, Prune2, Bicral, Trmt10c, Ciapin1, Gm8369, Zfp410, Adgra2, Znrf2, Ubr1, Sort1, B4galt7, Dpysl3, Ugt1a1,
Slc16a2, Abtb2, Gm49339, Rbm14, Prpf3, Ehmt2, Mdh1, Pi4k2a, Rbm39, Fubp3, Fmnl3, Zfp768, Cutal, Pik3ip1, Map1lc3b, Rigi, Sdhaf1, Cyp1b1, Depp1, Ncoa6, Frmd6, Fbxl18, Prkdc, Rela, Ube4b,
Kif23, Ddi2, Dolpp1, Epb41l5, Prc1, Zfp644, Ube2b, Ccdc14, Slc38a2, Ino80e, Lynx1, Ets1, Ces1c, Pdss1, Chek2, Fam193b, Cacul1, Ptpra, Tbk1, Dis3l, Sirt7, Ranbp10, Enpp2, Gatad2b, Ldb2,
Cd300lg, Zfp451, Hsp90ab1, Eif4g1, Fbxo42, Ndufb5, Ugp2, Rasa2, Rps6ka3, Slc37a2, Pcgf6, Supt20, Pdk1, Sptssa, Sbf1, Akna, Rbbp4, Pdcd6ip, Grina, Erlin1, Anks1b, Aak1, Prkcb, Tmod3, Eif4a3,
Nnt, Hsd17b4, Ndst3, Sppl3, Zfhx4, Api5, Il21, Lamp1, Mcm10, Epdr1, Rhot1, Ly75, Taf2, Tspan2, Nlrx1, Noct, Kdm3b, Lig1, Nedd4l, Vangl1, Hsd3b3, Nr4a1, Mrpl19, Tram1, Cox5a,
Cd52, Tnf, Prps2, Klhl18, Anapc11, Fat4, Pex14, Mims1, Cx3cl1, Mapk1, Cd300lb, Slc7a8, Tep1, Map3k13, Stxbp2, Dot1l, Pbx1, Atf7ip, Scd1, Dapk3, Atp8a1, Ddx20, Atp6v1c1, Dkc1, Prim2,
Vcpip1, Pccb, Hba-a1, Ms4a4b, Atp6v0a1, Vbp1, Vamp3, Mbd1, Ikbkg, Egfr, Insig1, Adgre1, Sdcbp, Ccm2, Ctps2, Abcc6, Hipk1, Dock2, Jade3, Stt3a, Sec16a, Nipal3, Zfp60, Sdhb, Sez6l2,
Cfap418, Kif11, Ehhadh, Septin8, Entrep1, Gm3636, Scamp5, Lzts3, 4921524J17Rik, Pet100, Arhgap30, Lpp, Taco1, Adck1, Bcas2, Tfam, Nsf, Sft2d3, Ss18l1, Actb, Elf1, Marco, Pdzk1, Abhd2, Itgb1,
Kmt2b, Fosl1, Rbfox3, Dpp9, Dhrs3, Cox6a1, Pcdhga10, Srprb, Scamp2, Natd1, Rexo1, Jund, Ephb1, Limd1, Plvap, Nfatc2, Bcat2, Prr14, Tial1, Slc22a1, Cdc42se2, Grb14, Rp2, Heatr5b, Serping1,
Ddx6, Nfe2l1, Tex30, Prrc1, Pdia6, Hmox2, Cluh, Hgfac, Gpn2, Frmd8, Tnik, Thbs1, Rnd3, Tfr2, Slc35e1, Sp3, Kyat1, Wdr59, Itga1, Sigirr, Dusp8, Psme2b, Zfand4, Khnyn, Cobll1,
Larp4b, Sltm, Atp2b2, Sh3bp4, Calcrl, Poglut1, Szrd1, Erbb4, Il7r, Slc75a1, Tcap, Smug1, Hmgxb4, H2bc4, Trip4, Ltbr, Sdf4, Rbm3, Elk3, Myo18a, Wnk1, Gba1, Cfap68, Tmem183a, Smim12,
Nck1, Tyrobp, Pm20d1, Marcks, Vps37a, Ptpn1, Pcdhgc3, Ptms, Atad1, Il18bp, Ptprz1, Calm2, Sec61a2, Egln1, A530016L24Rik, Cish, Vps18, Lxn, Lrch4, Mdfic, Tspan33, Cyp7a1, Snap91, Cdc50a, Uhrf2,
Zfp874b, Arl2, Golt1b, Ddb1, Clk2, Papola, Ccrl2, Pcdh1, Pcx, Notch2, Vnn1, Tmprss6, Spcs3, Alb, Rin3, Fbxo31, Susd6, Fam120c, Nfic, Socs4, Lmtk2, Tmem165, Kctd16, Sdc2, Sec16b,
Adarb1, Smpd1, Tmem179b, Inhca, Psmc1, Cyb5b, Lrch3, Gmnn, Smad1, Psmc2, Slc9a2, Aldh1a7, Dnajc3, Rtn4rl1, Trib1, Kif13b, Prmt2ip, Ucp2, Lgals3bp, Rnf145, Cep170, Maco1, Timm21, Gzf1, Strn4,
Adora2b, Caly, Mcc, Npat, Snx4, Rack1, Zfp426, Nbas, Ap2b1, Slc25a43, Zhx3, Phkg2, Sptlc2, Tmem94, Itgb3, Zbtb21, Mbtd1, Bbs5, Wtap, Egr1, Ppp1cc, Jrkl, Sqstm1, Strada, Snx10,
Pik3cg, Agtpbp1, Sall2, Slc6a1, Mpeg1, Cln8, Xpnpep2, Rbm25, H2ac25, Preb, Fzd6, Bod1l, Rps6kb1, Entpd8, Gpm6a, Fkbp1b, Tnk2, Itpkb, Ankrd27, Rab33b, F2r, Me2, Irf2bp2, Gstm5, Sh3gl3,
Man2b2, Kcnab2, Tbce, Sack1d, Atf1, Sema3f, 1600012H06Rik, Avl9, Polr1has, Ahcyl2, Keap1, Tmem167b, Pms2, Pdp1, Fgfr3, Agk, Apip, Rnf169, Sema4f, Zc3h7a, Svil, Ubash3a, Baz1b, Gprasp1, Zmat1,
9930111J21Rik1, Lrrtm3, Ormdl2, Lgals1, Uchl5, Usp5, Ndufaf7, Bhlhe41, Ldlrap1, Nfil3, Letm1, Cyfip1, Kdm6a, Ints3, Cul2, Gbf1, Gpatch2, Eif4enif1, Shkbp1, Trp53bp2, Npas4, Rab3gap2, Flvcr1, Mfap3, Dclre1c,
Cyp11a1, Itpr2, Psmc6, Uspl1, Crlf3, Gbp3, Atp7b, Vps13a, Cltc, Uqcrc2, Pfas, Cxcl12, Atp6v1f, Cnp, Il16, E2f8, Setdb1, Rabgap1, Atf7, Zfp106, Gpank1, Prf1, Rmnd5b, N4bp1, Atp11c,
Tmem260, Kcna2, Zfp626, Fasl, Primpol, Glmp, Coq5, Ablim1, Ncapg, Hrh3, Rp9, Pten, Pnkd, Nae1, Man2a1, E130308A19Rik, Pcdhgb5, Nrarp, Wdr18, Atic, Milr1, Rnf40, Dnmt3a, Mtfr1, Kitl,
Mroh1, Parn, Chmp4b, Dpp10, Aga, Ola1, Scrib, Nars2, Hycc2, Cdc42bpa, Atp5f1a, Cep97, Ifnar1, Sipa1l1, Adsl, Nr1d2, Ehbp1l1, Trabd, Bmpr2, Tmem201, Rnf114, Mcm3ap, Esrp2, Vps37c, Hadha,
Qtrt1, Cox15, Slc35a4, Wee1, Arrdc1, Ube4a, Glce, Lmcd1, Tbc1d23, Pde12, Rnf25, Usp2, Dhrs13, Coa5, Lrrc28, Styxl2, Mrpl40, Akr1a1, Cd200, Pdlim1, Itprid2, Ets2, Gk, Gls, Wwtr1,
Clcf1, Arhgap23, Ar, Nprl2, Heatr5a, Gimap7, Dok2, Psmd8, Meis3, Rab29, Apoc3, 0610030E20Rik, Hnrnpa0, Mlxipl, Rbbp9, Whamm, Alpk1, Arhgap20, Dpyd, AB124611, Arsa, Fbxo21, Cables2, Mef2c, Serf2,
Slitrk4, Add1, Rab1b, L1cam, Evi2, Rtn3, Cisd2, Zmat3, Rbbp5, Gnpat, Ccdc71, Ccdc80, Fto, Exoc5, Ttc19, Cep85l, Birc5, Timm10, Anapc1, Fn1, Trappc8, Dele1, Ca5b, Rev1, Psmd14,
Plin2, Ppp2r5e, Itgal, Lratd1, Rgs5, Tra2b, Gpcpd1, Rfx5, Acp5, Dnajc18, Zfp598, Wac, B230219D22Rik, Hdac7, Ahr, Enpp3, Kdm2b, Cntn2, Micall2, Bcar3, Cant1, Syf2, Rbm4, Secisbp2l, Cbfb,
Tln1, Ranbp6, C4bp, Zbtb38, Baiap2, Nherf1, Pla2g12a, F12, Gtpbp2, Plcl2, Wfs1, Zkscan3, Smchd1, Abcb11, Dnajb1, Dnaaf9, Flcn, Grk2, Plaa, Sar1b, Idh1, Dip2c, Arl3, Zfp592, Rinl,
Nipa1, Psmb4, Lrrc32, Hc, Pcdhga1, Psmb6, Stat5a, Gemin5, Rgs7bp, Ccnt2, Actn4, Parp3, Prpf39, Akt2, Pakap, Plekhb2, Rpap1, Robo2, Pls3, Rnf149, Orc5, Rif1, Fbxo6, Slco1a4, Actn1,
Akt1s1, Fbxo11, Isca2, Trio, Fpgs, Dennd6b, Max, Sh2b1, Creb1, Rbm28, Tbc1d19, Edem2, Samd4b, Mtarc1, Gprc5c, Setd5, Plcb4, Ngrn, Kctd10, Rarb, Wasf2, Plekhj1, Nkrf, Zfp655, Vhl,
Cacna2d3, Tmc7, Zic2, Gabpb1, Anxa2, Tasl2, Mef2a, Zfp869, Hspg2, Stk38, Aqp1, Tdrd7, Gm49368, Vps29, Mbd6, Nrdc, Btg2, Pld2, Dazap1, Gsr, Rgl2, Rnf122, Cideb, Rassf3, Cc2d1b,
Ust, Hacd3, Blvrb, Ddx5, Sp1, Camk1d, Sema4d, Xpo7, Taf1b, Gtf3c4, Samsn1, Cox10, Rdh10, Enox2, Ptp4a1, Usp34, Anapc7, Gdpd5, Zfyve1, Rev3l, Trmo, Stxbp5l, Sbds, Tspan4, Tcta,
Gabrb1, Syn1, Sdhd, Elp3, Ferry3, Ttc39b, Cdk12, Enah, Zdhhc4, Mapre2, Naa30, Cln3, Ppp5c, Zc3h7b, Klf10, Klf13, Ssh1, Adck5, Gata1, Shank1, Rtraf, Kctd21, Atad2b, Ddx17, Gpx1,
Sertad1, Cdc42ep2, Tjap1, Pf4, Nfam1, Kdelr1, Mms22l, Tmem135, Dlc1, Mrfap1, Crnkl1, Heg1, Pif1, Zftraf1, Zap70, Cmtr2, Med25, Knl1, Nusap1, Afmid, Nckap1, Irak1, Elf4, Ei24, Tspan14

microRNA: mmu-let-7c-5p
